Organism: Homo sapiens
Source: miEAA, GO Annotations indirect mature

microRNAs (619):
hsa-let-7a-5p, hsa-let-7b-5p, hsa-let-7e-5p, hsa-let-7i-5p, hsa-miR-1-3p, hsa-miR-103a-3p, hsa-miR-103b, hsa-miR-106a-3p, hsa-miR-106a-5p, hsa-miR-106b-3p, hsa-miR-106b-5p, hsa-miR-107, hsa-miR-10a-3p, hsa-miR-10a-5p, hsa-miR-10b-3p, hsa-miR-1180-3p, hsa-miR-1180-5p, hsa-miR-1183, hsa-miR-1184, hsa-miR-1200, hsa-miR-1205, hsa-miR-122-5p, hsa-miR-1225-3p, hsa-miR-1226-3p, hsa-miR-1228-3p,
hsa-miR-1229-3p, hsa-miR-1233-3p, hsa-miR-1238-3p, hsa-miR-1238-5p, hsa-miR-124-3p, hsa-miR-124-5p, hsa-miR-1245b-5p, hsa-miR-1247-3p, hsa-miR-1249-5p, hsa-miR-1252-3p, hsa-miR-1252-5p, hsa-miR-1257, hsa-miR-125a-5p, hsa-miR-125b-2-3p, hsa-miR-126-3p, hsa-miR-126-5p, hsa-miR-1262, hsa-miR-1269a, hsa-miR-1269b, hsa-miR-1273h-5p, hsa-miR-1277-5p, hsa-miR-1279, hsa-miR-128-3p, hsa-miR-1285-5p, hsa-miR-1288-5p,
hsa-miR-1289, hsa-miR-129-5p, hsa-miR-1299, hsa-miR-1301-3p, hsa-miR-1304-5p, hsa-miR-1305, hsa-miR-1307-3p, hsa-miR-130a-3p, hsa-miR-130b-3p, hsa-miR-130b-5p, hsa-miR-132-3p, hsa-miR-1323, hsa-miR-133a-3p, hsa-miR-134-5p, hsa-miR-137-3p, hsa-miR-138-1-3p, hsa-miR-140-3p, hsa-miR-140-5p, hsa-miR-141-3p, hsa-miR-141-5p, hsa-miR-142-3p, hsa-miR-142-5p, hsa-miR-143-5p, hsa-miR-144-3p, hsa-miR-145-5p,
hsa-miR-146a-5p, hsa-miR-147a, hsa-miR-148a-3p, hsa-miR-148b-3p, hsa-miR-149-3p, hsa-miR-149-5p, hsa-miR-153-5p, hsa-miR-155-5p, hsa-miR-15a-5p, hsa-miR-15b-5p, hsa-miR-16-5p, hsa-miR-17-3p, hsa-miR-17-5p, hsa-miR-181a-5p, hsa-miR-181b-5p, hsa-miR-181c-5p, hsa-miR-181d-5p, hsa-miR-1827, hsa-miR-183-3p, hsa-miR-183-5p, hsa-miR-184, hsa-miR-185-5p, hsa-miR-186-3p, hsa-miR-186-5p, hsa-miR-188-5p,
hsa-miR-18a-3p, hsa-miR-18a-5p, hsa-miR-18b-3p, hsa-miR-18b-5p, hsa-miR-190a-3p, hsa-miR-190a-5p, hsa-miR-190b-5p, hsa-miR-191-5p, hsa-miR-1910-3p, hsa-miR-1914-3p, hsa-miR-192-5p, hsa-miR-193a-3p, hsa-miR-193b-3p, hsa-miR-193b-5p, hsa-miR-195-5p, hsa-miR-197-3p, hsa-miR-1976, hsa-miR-199a-3p, hsa-miR-199a-5p, hsa-miR-19b-3p, hsa-miR-200a-3p, hsa-miR-204-5p, hsa-miR-205-5p, hsa-miR-20a-5p, hsa-miR-20b-5p,
hsa-miR-21-5p, hsa-miR-210-5p, hsa-miR-211-3p, hsa-miR-211-5p, hsa-miR-212-3p, hsa-miR-214-5p, hsa-miR-215-5p, hsa-miR-216a-3p, hsa-miR-216a-5p, hsa-miR-218-5p, hsa-miR-219a-2-3p, hsa-miR-219b-3p, hsa-miR-22-3p, hsa-miR-221-3p, hsa-miR-222-3p, hsa-miR-223-5p, hsa-miR-23a-3p, hsa-miR-23a-5p, hsa-miR-23b-5p, hsa-miR-24-3p, hsa-miR-25-3p, hsa-miR-26a-5p, hsa-miR-26b-5p, hsa-miR-27a-3p, hsa-miR-27b-3p,
hsa-miR-28-5p, hsa-miR-297, hsa-miR-299-3p, hsa-miR-29a-3p, hsa-miR-29b-1-5p, hsa-miR-29b-3p, hsa-miR-29c-3p, hsa-miR-301a-3p, hsa-miR-301a-5p, hsa-miR-301b-3p, hsa-miR-301b-5p, hsa-miR-302a-5p, hsa-miR-302c-5p, hsa-miR-302f, hsa-miR-3064-3p, hsa-miR-3065-3p, hsa-miR-3065-5p, hsa-miR-3074-5p, hsa-miR-30a-3p, hsa-miR-30a-5p, hsa-miR-30b-3p, hsa-miR-30b-5p, hsa-miR-30c-1-3p, hsa-miR-30c-2-3p, hsa-miR-30c-5p,
hsa-miR-30d-3p, hsa-miR-30d-5p, hsa-miR-30e-3p, hsa-miR-30e-5p, hsa-miR-31-3p, hsa-miR-3120-5p, hsa-miR-3121-5p, hsa-miR-3122, hsa-miR-3125, hsa-miR-3126-5p, hsa-miR-3130-3p, hsa-miR-3135b, hsa-miR-3142, hsa-miR-3145-5p, hsa-miR-3148, hsa-miR-3155a, hsa-miR-3155b, hsa-miR-3157-3p, hsa-miR-3158-5p, hsa-miR-3170, hsa-miR-3173-3p, hsa-miR-3182, hsa-miR-3185, hsa-miR-3190-3p, hsa-miR-3191-5p,
hsa-miR-3197, hsa-miR-3198, hsa-miR-32-5p, hsa-miR-3200-3p, hsa-miR-320a-3p, hsa-miR-320b, hsa-miR-323a-5p, hsa-miR-324-3p, hsa-miR-324-5p, hsa-miR-328-3p, hsa-miR-329-3p, hsa-miR-331-3p, hsa-miR-335-5p, hsa-miR-33a-5p, hsa-miR-342-5p, hsa-miR-34a-5p, hsa-miR-3529-3p, hsa-miR-3606-5p, hsa-miR-3613-3p, hsa-miR-3614-5p, hsa-miR-3615, hsa-miR-362-3p, hsa-miR-3622b-5p, hsa-miR-363-5p, hsa-miR-3646,
hsa-miR-3649, hsa-miR-3652, hsa-miR-3660, hsa-miR-3661, hsa-miR-3662, hsa-miR-3666, hsa-miR-3672, hsa-miR-3677-5p, hsa-miR-3679-3p, hsa-miR-3680-3p, hsa-miR-3680-5p, hsa-miR-3681-3p, hsa-miR-3688-3p, hsa-miR-3688-5p, hsa-miR-3689a-3p, hsa-miR-3689b-3p, hsa-miR-3689c, hsa-miR-3689d, hsa-miR-3690, hsa-miR-373-3p, hsa-miR-375-3p, hsa-miR-376a-3p, hsa-miR-376b-3p, hsa-miR-376c-3p, hsa-miR-377-5p,
hsa-miR-378a-3p, hsa-miR-378b, hsa-miR-378c, hsa-miR-378d, hsa-miR-378e, hsa-miR-378f, hsa-miR-378h, hsa-miR-378i, hsa-miR-378j, hsa-miR-3907, hsa-miR-3913-5p, hsa-miR-3916, hsa-miR-3922-5p, hsa-miR-3925-3p, hsa-miR-3927-5p, hsa-miR-3929, hsa-miR-3938, hsa-miR-3941, hsa-miR-409-3p, hsa-miR-412-3p, hsa-miR-421, hsa-miR-422a, hsa-miR-423-3p, hsa-miR-423-5p, hsa-miR-424-5p,
hsa-miR-4256, hsa-miR-4257, hsa-miR-4258, hsa-miR-4262, hsa-miR-4267, hsa-miR-4273, hsa-miR-4284, hsa-miR-4289, hsa-miR-4294, hsa-miR-4295, hsa-miR-4299, hsa-miR-4307, hsa-miR-4309, hsa-miR-431-5p, hsa-miR-432-5p, hsa-miR-4324, hsa-miR-4330, hsa-miR-4418, hsa-miR-4423-3p, hsa-miR-4428, hsa-miR-4430, hsa-miR-4433a-3p, hsa-miR-4446-5p, hsa-miR-4452, hsa-miR-4456,
hsa-miR-4457, hsa-miR-4468, hsa-miR-4471, hsa-miR-4474-3p, hsa-miR-4477a, hsa-miR-4478, hsa-miR-448, hsa-miR-4481, hsa-miR-4482-3p, hsa-miR-4495, hsa-miR-4496, hsa-miR-449b-3p, hsa-miR-450a-1-3p, hsa-miR-450b-5p, hsa-miR-4514, hsa-miR-4517, hsa-miR-451b, hsa-miR-452-3p, hsa-miR-4520-2-3p, hsa-miR-4520-5p, hsa-miR-4524a-5p, hsa-miR-4524b-5p, hsa-miR-4526, hsa-miR-4529-3p, hsa-miR-4534,
hsa-miR-454-3p, hsa-miR-454-5p, hsa-miR-455-3p, hsa-miR-4643, hsa-miR-4645-5p, hsa-miR-4649-3p, hsa-miR-4651, hsa-miR-4658, hsa-miR-4659a-3p, hsa-miR-4659b-3p, hsa-miR-466, hsa-miR-4662a-3p, hsa-miR-4664-5p, hsa-miR-4666a-5p, hsa-miR-4667-3p, hsa-miR-4668-5p, hsa-miR-4672, hsa-miR-4673, hsa-miR-4691-5p, hsa-miR-4692, hsa-miR-4695-3p, hsa-miR-4701-3p, hsa-miR-4709-5p, hsa-miR-4710, hsa-miR-4711-3p,
hsa-miR-4722-5p, hsa-miR-4728-5p, hsa-miR-4729, hsa-miR-4731-3p, hsa-miR-4735-3p, hsa-miR-4738-3p, hsa-miR-4745-5p, hsa-miR-4750-3p, hsa-miR-4752, hsa-miR-4753-3p, hsa-miR-4755-3p, hsa-miR-4755-5p, hsa-miR-4758-5p, hsa-miR-4764-5p, hsa-miR-4766-5p, hsa-miR-4768-3p, hsa-miR-4768-5p, hsa-miR-4773, hsa-miR-4780, hsa-miR-4782-5p, hsa-miR-4786-5p, hsa-miR-4789-3p, hsa-miR-4789-5p, hsa-miR-4797-5p, hsa-miR-4799-5p,
hsa-miR-4801, hsa-miR-4802-3p, hsa-miR-483-3p, hsa-miR-484, hsa-miR-485-3p, hsa-miR-485-5p, hsa-miR-486-5p, hsa-miR-488-3p, hsa-miR-491-3p, hsa-miR-493-3p, hsa-miR-496, hsa-miR-497-5p, hsa-miR-5006-3p, hsa-miR-5008-5p, hsa-miR-5009-5p, hsa-miR-500a-3p, hsa-miR-5010-3p, hsa-miR-5011-5p, hsa-miR-503-5p, hsa-miR-504-3p, hsa-miR-504-5p, hsa-miR-5047, hsa-miR-505-3p, hsa-miR-507, hsa-miR-509-3-5p,
hsa-miR-509-5p, hsa-miR-510-3p, hsa-miR-511-3p, hsa-miR-513b-5p, hsa-miR-513c-5p, hsa-miR-514b-5p, hsa-miR-516b-5p, hsa-miR-5189-3p, hsa-miR-5194, hsa-miR-5195-3p, hsa-miR-519d-3p, hsa-miR-539-3p, hsa-miR-539-5p, hsa-miR-542-3p, hsa-miR-543, hsa-miR-544a, hsa-miR-544b, hsa-miR-548ac, hsa-miR-548ao-5p, hsa-miR-548as-3p, hsa-miR-548at-3p, hsa-miR-548ax, hsa-miR-548ay-3p, hsa-miR-548bb-3p, hsa-miR-548c-3p,
hsa-miR-548d-3p, hsa-miR-548g-3p, hsa-miR-548h-3p, hsa-miR-548n, hsa-miR-548o-3p, hsa-miR-548p, hsa-miR-548q, hsa-miR-548v, hsa-miR-548z, hsa-miR-551b-5p, hsa-miR-552-5p, hsa-miR-557, hsa-miR-5571-5p, hsa-miR-5572, hsa-miR-5580-3p, hsa-miR-5584-3p, hsa-miR-5585-5p, hsa-miR-5587-5p, hsa-miR-567, hsa-miR-5681a, hsa-miR-5689, hsa-miR-5693, hsa-miR-5698, hsa-miR-570-3p, hsa-miR-5706,
hsa-miR-574-3p, hsa-miR-574-5p, hsa-miR-576-5p, hsa-miR-577, hsa-miR-583, hsa-miR-586, hsa-miR-590-5p, hsa-miR-593-3p, hsa-miR-597-3p, hsa-miR-603, hsa-miR-604, hsa-miR-6068, hsa-miR-6073, hsa-miR-6074, hsa-miR-6077, hsa-miR-608, hsa-miR-6083, hsa-miR-6086, hsa-miR-6089, hsa-miR-610, hsa-miR-6124, hsa-miR-6134, hsa-miR-615-3p, hsa-miR-619-3p, hsa-miR-623,
hsa-miR-625-3p, hsa-miR-631, hsa-miR-633, hsa-miR-646, hsa-miR-647, hsa-miR-6499-3p, hsa-miR-6500-3p, hsa-miR-651-3p, hsa-miR-6511a-3p, hsa-miR-6511a-5p, hsa-miR-6511b-3p, hsa-miR-6513-5p, hsa-miR-6514-3p, hsa-miR-6514-5p, hsa-miR-6515-5p, hsa-miR-6516-5p, hsa-miR-658, hsa-miR-663a, hsa-miR-664a-3p, hsa-miR-665, hsa-miR-670-3p, hsa-miR-6715b-3p, hsa-miR-6717-5p, hsa-miR-6719-3p, hsa-miR-6730-3p,
hsa-miR-6732-3p, hsa-miR-6736-5p, hsa-miR-6737-5p, hsa-miR-6738-5p, hsa-miR-6739-3p, hsa-miR-6742-3p, hsa-miR-6745, hsa-miR-6747-5p, hsa-miR-6749-3p, hsa-miR-675-5p, hsa-miR-6750-5p, hsa-miR-6754-3p, hsa-miR-6757-5p, hsa-miR-676-5p, hsa-miR-6762-3p, hsa-miR-6765-5p, hsa-miR-6771-3p, hsa-miR-6776-5p, hsa-miR-6779-5p, hsa-miR-6780a-3p, hsa-miR-6780a-5p, hsa-miR-6780b-3p, hsa-miR-6782-5p, hsa-miR-6783-5p, hsa-miR-6784-3p,
hsa-miR-6785-5p, hsa-miR-6788-5p, hsa-miR-6790-5p, hsa-miR-6792-3p, hsa-miR-6797-5p, hsa-miR-6799-5p, hsa-miR-6801-3p, hsa-miR-6801-5p, hsa-miR-6804-3p, hsa-miR-6804-5p, hsa-miR-6807-5p, hsa-miR-6808-5p, hsa-miR-6810-3p, hsa-miR-6811-3p, hsa-miR-6812-3p, hsa-miR-6812-5p, hsa-miR-6818-3p, hsa-miR-6818-5p, hsa-miR-6819-5p, hsa-miR-6822-5p, hsa-miR-6826-3p, hsa-miR-6830-5p, hsa-miR-6832-3p, hsa-miR-6832-5p, hsa-miR-6833-3p,
hsa-miR-6833-5p, hsa-miR-6837-3p, hsa-miR-6838-5p, hsa-miR-6839-5p, hsa-miR-6840-3p, hsa-miR-6845-3p, hsa-miR-6847-3p, hsa-miR-6847-5p, hsa-miR-6851-5p, hsa-miR-6855-5p, hsa-miR-6859-5p, hsa-miR-6861-3p, hsa-miR-6862-3p, hsa-miR-6864-3p, hsa-miR-6866-3p, hsa-miR-6867-5p, hsa-miR-6873-3p, hsa-miR-6873-5p, hsa-miR-6875-3p, hsa-miR-6875-5p, hsa-miR-6880-5p, hsa-miR-6881-3p, hsa-miR-6882-5p, hsa-miR-6883-5p, hsa-miR-6884-5p,
hsa-miR-6887-3p, hsa-miR-6888-3p, hsa-miR-6890-5p, hsa-miR-6891-5p, hsa-miR-6893-5p, hsa-miR-6895-3p, hsa-miR-7-5p, hsa-miR-7106-5p, hsa-miR-7111-3p, hsa-miR-7114-3p, hsa-miR-7152-5p, hsa-miR-7156-3p, hsa-miR-7156-5p, hsa-miR-7159-3p, hsa-miR-7159-5p, hsa-miR-7160-5p, hsa-miR-744-5p, hsa-miR-760, hsa-miR-769-5p, hsa-miR-7847-3p, hsa-miR-7850-5p, hsa-miR-7854-3p, hsa-miR-7977, hsa-miR-7978, hsa-miR-8053,
hsa-miR-8055, hsa-miR-8058, hsa-miR-8059, hsa-miR-8060, hsa-miR-8069, hsa-miR-8082, hsa-miR-8485, hsa-miR-874-3p, hsa-miR-876-3p, hsa-miR-877-3p, hsa-miR-887-5p, hsa-miR-891b, hsa-miR-921, hsa-miR-92a-1-5p, hsa-miR-92a-3p, hsa-miR-92b-3p, hsa-miR-93-5p, hsa-miR-940, hsa-miR-98-5p

microRNA set: positive regulation of protein secretion (GO:0050714)
